Organism: Homo sapiens
Source: miEAA, GO Annotations indirect mature

microRNAs (118):
hsa-miR-651-3p hsa-miR-326 hsa-miR-302e hsa-miR-519c-3p hsa-miR-3689f hsa-miR-144-3p hsa-miR-139-5p hsa-miR-26b-5p hsa-miR-4680-3p hsa-miR-4651 hsa-miR-520e-3p hsa-miR-6782-5p hsa-miR-144-5p hsa-miR-3144-5p hsa-miR-2355-5p hsa-miR-940 hsa-miR-4725-3p hsa-miR-1247-3p hsa-miR-3689a-5p hsa-miR-513b-5p hsa-miR-520b-3p hsa-miR-221-3p hsa-miR-219b-3p hsa-miR-5692a hsa-miR-451b
hsa-miR-5010-5p hsa-miR-6077 hsa-miR-6729-5p hsa-miR-625-5p hsa-miR-3689b-5p hsa-miR-8087 hsa-miR-5009-3p hsa-miR-548p hsa-miR-6893-5p hsa-miR-3666 hsa-miR-4722-5p hsa-miR-4472 hsa-miR-6882-5p hsa-miR-92b-5p hsa-miR-548e-5p hsa-miR-3191-3p hsa-miR-4723-5p hsa-miR-520c-3p hsa-miR-3146 hsa-miR-4667-5p hsa-miR-16-1-3p hsa-miR-19a-3p hsa-miR-224-5p hsa-miR-3689e hsa-miR-130a-3p
hsa-miR-4746-5p hsa-miR-302d-3p hsa-miR-6780b-5p hsa-miR-939-3p hsa-miR-222-3p hsa-miR-3606-3p hsa-miR-4649-3p hsa-miR-6870-5p hsa-miR-6499-3p hsa-miR-6808-5p hsa-miR-373-3p hsa-miR-1275 hsa-miR-6734-3p hsa-miR-301b-3p hsa-miR-608 hsa-miR-4486 hsa-miR-6810-5p hsa-miR-4652-5p hsa-miR-4802-3p hsa-miR-4649-5p hsa-miR-187-5p hsa-miR-4271 hsa-miR-4700-5p hsa-miR-372-3p hsa-miR-130b-3p
hsa-miR-3667-3p hsa-miR-6766-5p hsa-miR-6845-3p hsa-miR-513c-3p hsa-miR-4295 hsa-miR-3156-5p hsa-miR-4665-5p hsa-miR-6715b-3p hsa-miR-513a-3p hsa-miR-219a-2-3p hsa-miR-7111-5p hsa-miR-520d-3p hsa-miR-7856-5p hsa-miR-92a-2-5p hsa-miR-181a-5p hsa-miR-548v hsa-miR-519b-3p hsa-miR-1827 hsa-miR-5698 hsa-miR-302c-3p hsa-miR-101-3p hsa-miR-4768-3p hsa-miR-3658 hsa-miR-301a-3p hsa-miR-19b-3p
hsa-miR-6852-5p hsa-miR-6756-5p hsa-miR-4537 hsa-miR-519a-3p hsa-miR-4525 hsa-miR-520a-3p hsa-miR-8089 hsa-miR-2113 hsa-miR-302b-3p hsa-miR-454-3p hsa-miR-4477b hsa-miR-4696 hsa-miR-6501-3p hsa-miR-498-5p hsa-miR-4447 hsa-miR-590-3p hsa-miR-302a-3p hsa-miR-4272

microRNA set: UDP-glycosyltransferase activity (GO:0008194)
